Organism: Mus musculus
Source: Alliance of Genome Resources curated wild-type expression
Aspect: anatomical structure

Genes expressed here (49):
- Adamts15 (ADAM metallopeptidase with thrombospondin type 1 motif 15): (TS21, RNA in situ) PMID:24220035
- Bmpr1a (bone morphogenetic protein receptor, type 1A): (TS23, RNA in situ) PMID:7750489
- Bmpr1b (bone morphogenetic protein receptor, type 1B): (TS23, RNA in situ) PMID:7750489; (TS21, RNA in situ) PMID:10631182
- Ccn2 (cellular communication network factor 2): (TS20, RNA in situ) PMID:15981023
- Csf1r (colony stimulating factor 1 receptor): (TS20, RNA in situ) PMID:10381505
- Cyp26a1 (cytochrome P450, family 26, subfamily a, polypeptide 1): (TS20, RNA in situ) PMID:10354487
- Cyp26b1 (cytochrome P450, family 26, subfamily b, polypeptide 1): (TS22, RNA in situ) PMID:11744378
- Dkk1 (dickkopf WNT signaling pathway inhibitor 1): (TS20, RNA in situ) PMID:20144607; (TS21, RNA in situ) PMID:20144607
- Dlk1 (delta like non-canonical Notch ligand 1): (TS24, immunohistochemistry) PMID:30888503
- Dlk2 (delta like non-canonical Notch ligand 2): (TS24, immunohistochemistry) PMID:30888503
- Dusp6 (dual specificity phosphatase 6): (TS21, RNA in situ) PMID:12128234
- Erg (ETS transcription factor): (TS22, RNA in situ) PMID:12466854
- Foxf2 (forkhead box F2): (TS20, RNA in situ) PMID:14745957
- Gart (phosphoribosylglycinamide formyltransferase): (TS22, RNA in situ) PMID:12466854
- Gdf5 (growth differentiation factor 5): (TS21, RNA in situ) PMID:14613311
- Gdnf (glial cell line derived neurotrophic factor): (TS23, RNA in situ) PMID:8808409
- Hoxa13 (homeobox A13): (TS20, RNA in situ) PMID:15342482
- Hs6st1 (heparan sulfate 6-O-sulfotransferase 1): (TS22, RNA in situ) PMID:15499561
- Irx2 (Iroquois homeobox 2): (TS21, RNA in situ) PMID:11472848
- Lmx1b (LIM homeobox transcription factor 1 beta): (TS28, RNA in situ) PMID:36417876; (TS21, RNA in situ) PMID:15081361; 2 more
- Lpar2 (lysophosphatidic acid receptor 2): (TS20, RNA in situ) PMID:18924241
- Maged1 (MAGE family member D1): (TS20, RNA in situ) PMID:12754255
- Map3k5 (mitogen-activated protein kinase kinase kinase 5): (TS23, RNA in situ) PMID:17602894
- Mdk (midkine): (TS24, immunohistochemistry) PMID:7867507; (TS22, immunohistochemistry) PMID:7867507
- Mecom (MDS1 and EVI1 complex locus): (TS21, RNA in situ) PMID:34995520
- Mef2a (myocyte enhancer factor 2A): (TS21, RNA in situ) PMID:8026334
- Mkx (mohawk homeobox): (TS20, RNA in situ) PMID:16426902
- Msx1 (msh homeobox 1): (TS24, RNA in situ) PMID:11369996
- Ndrg2 (N-myc downstream regulated gene 2): (TS20, immunohistochemistry) PMID:16520977
- Plec (plectin): (TS22, immunohistochemistry) PMID:38928066; (TS24, immunohistochemistry) PMID:38928066
- Prickle1 (prickle planar cell polarity protein 1): (TS23, RNA in situ) PMID:14516664
- Prrx1 (paired related homeobox 1): (TS24, immunohistochemistry) PMID:11748565
- Prrx2 (paired related homeobox 2): (TS24, immunohistochemistry) PMID:11748565
- Ptn (pleiotrophin): (TS22, immunohistochemistry) PMID:7867507
- Ror2 (receptor tyrosine kinase-like orphan receptor 2): (TS20, RNA in situ) PMID:12754255
- Sdc1 (syndecan 1): (TS22, immunohistochemistry) PMID:7867507
- Sdc2 (syndecan 2): (TS25, immunohistochemistry) PMID:8187643; (TS23, RNA in situ) PMID:8187643
- Sfrp2 (secreted frizzled-related protein 2): (TS20, RNA in situ) PMID:9853965
- Sim2 (single-minded family bHLH transcription factor 2): (TS22, RNA in situ) PMID:19123137
- Smad1 (SMAD family member 1): (TS21, immunohistochemistry) PMID:25155999
- Smad2 (SMAD family member 2): (TS21, immunohistochemistry) PMID:25155999
- Smad3 (SMAD family member 3): (TS21, immunohistochemistry) PMID:25155999
- Smad5 (SMAD family member 5): (TS21, immunohistochemistry) PMID:25155999
- Smad9 (SMAD family member 9): (TS21, immunohistochemistry) PMID:25155999
- Sox9 (SRY (sex determining region Y)-box 9): (TS21, RNA in situ) PMID:7704017; (TS20, RNA in situ) PMID:7704017
- Tcf7l2 (transcription factor 7 like 2, T cell specific, HMG box): (TS20, RNA in situ) PMID:9784592
- Trp53inp2 (transformation related protein 53 inducible nuclear protein 2): (TS22, RNA in situ) PMID:17238154
- Tshz1 (teashirt zinc finger family member 1): (TS22, RNA in situ) PMID:11668608; (TS21, RNA in situ) PMID:11668608
- Twsg1 (twisted gastrulation BMP signaling modulator 1): (TS25, RNA in situ) PMID:16905550

Further genes annotated to more specific terms (164):
Wnt5a, Sned1, Por, Bnip3, Rhpn1, Axin2, Anxa5, Hoxd12, Col9a3, Appl2, Ano6, Tcp11l2, Itga11, Igf2, Pabir2, Hoxd11, Tnmd, Il16, Foxj3, Stra6, Hmgb1, Spred2, Eomes, Gli3, Runx3,
Kera, Runx2, Sema6a, Pcsk6, Zfp185, Spats2l, Cpxm1, Lhx9, Gpc4, Bmp7, Enpp2, Myb, Mir140, Dkk3, 9530018H14Rik, Foxp4, Slit2, Gli1, Rasl11b, Sema3d, Dach1, Pcsk5, Dipk2a, Bmp4, Dhrs3,
Wnt11, Col2a1, Ano5, Boc, Gli2, Zim1, Bcl2l1, Sox11, Epha7, Pappa, Zfp704, Angptl1, Rspo1, Cytl1, Trps1, Gas1, Myo9a, Pitx1, Fgfr1, Lurap1l, Fmod, Bmp3, Ntm, Matn1, Tbx2,
Eln, Meox2, Cdh2, Igf1r, Htra3, Egr1, Nes, Six1, Esr1, Msx2, Igfbp5, Ofcc1, Ppargc1a, Hoxd13, Thsd7a, Rarg, Sec16b, Paral1, Tnc, Eya4, Col1a1, Dbx2, Mrps18c, Sall1, Cnmd,
Fbln1, Tns2, Ptch1, Papss2, Lrrtm1, Fgf7, Cdon, Egfl6, Extl1, Irx1, Ecm1, Nog, Gpc1, Rara, Fbln2, Chrd, Wnt5b, Man1a, Rspo3, Stc1, Unc5c, Asb4, Rab28, Vcan, Nfatc1,
Pde8b, Col8a1, Dvl2, Slc10a7, Pcna, Adam12, Utrn, Gas2, Tsc22d1, Sostdc1, Nedd9, Mmp9, Scx, Igfbp2, Dlx5, Fgfr2, Tns3, Atosa, Ets2, Elk3, Smagp, Dcx, Nrk, Col10a1, Bmp2,
Col9a2, Cdh5, Pdk1, Foxc1, Unc5d, Cngb1, Ihh, Tead3, Ccn1, Podn, Mmp8, Ssc5d, Bcl2, Nell2

Structure: digit mesenchyme
Identifier: EMAPA:32719
Parent terms: is a limb mesenchyme; part of limb digit
Child terms with annotated genes: forelimb digit mesenchyme (113); phalanx pre-cartilage condensation (11); phalanx cartilage condensation (5); hindlimb digit mesenchyme (121)
